Organism: Homo sapiens
Source: DisGeNET, all sources
Class: Finding

Score 0.1 to 0.3 (9):
ERCC2, ERCC3, ERCC4, ERCC5, GTF2E2, MYH9, RNF113A, MPLKIP, GTF2H5

Disease: Numerous pigmented freckles
UMLS: C1968565
